purine ribonucleotide biosynthetic process
Drosophila melanogaster, Gene Ontology annotations

The chemical reactions and pathways resulting in the formation of a purine ribonucleotide, a compound consisting of ribonucleoside (a purine base linked to a ribose sugar) esterified with a phosphate group at either the 3' or 5'-hydroxyl group of the sugar.

Identifier: GO:0009152
Synonyms: purine ribonucleotide anabolism; purine ribonucleotide biosynthesis; purine ribonucleotide formation; purine ribonucleotide synthesis
Parent terms: is a purine nucleotide biosynthetic process; is a purine ribonucleotide metabolic process; is a ribonucleotide biosynthetic process
Child terms with annotated genes: AMP biosynthetic process (8); cAMP biosynthetic process (13); ADP biosynthetic process (2); GMP biosynthetic process (2); cGMP biosynthetic process (13); GTP biosynthetic process (4); IMP biosynthetic process (8); ATP biosynthetic process (29); GDP biosynthetic process (1); 3'-phosphoadenosine 5'-phosphosulfate biosynthetic process (1); purine ribonucleotide salvage (6)
Aspect: biological process
Evidence codes: IEA electronic annotation

Genes annotated directly (1):
- Adsl (Adenylosuccinate lyase): involved in, IEA

Further genes annotated to more specific terms (77):
Ac13E Ac3 Ac76E Ac78C ACXA ACXB ACXC ACXD ACXE Adk1 Adk2 Adk3 Adss Ak2 Ak3 AMPdeam Aprt ATPsynB ATPsynbeta ATPsynbetaL ATPsynC ATPsynCF6 ATPsynCF6L ATPsynD ATPsyndelta
ATPsynE ATPsynepsilonL ATPsynF ATPsynG ATPsyngamma ATPsynGL ATPsynO awd blw bur CG10738 CG11089 CG11811 CG13474 CG15458 CG15459 CG17300 CG31183 CG3216 CG32301 CG32305 CG33958 CG34357 CG42637 CG43373
Datp Gart Gyc32E Gyc76C Gyc88E Gyc89Da Gyc89Db Gycalpha99B Gycbeta100B knon mt:ATPase6 mt:ATPase8 Neb-cGP nmdyn-D6 nmdyn-D7 Paics Papss Pfas Prat Prat2 ras rut SdhAL SdhBL SdhCL
SdhD sun
